ETV1 (ETS variant transcription factor 1)
Homo sapiens, ChEA3, ARCHS4 co-expression library

Content: the 300 genes whose expression follows the factor's most closely across public RNA-seq samples

Co-expressed genes (300):
PTPRZ1, OLIG2, GPM6B, SYT11, TCF12, QKI, CSPG5, PMP2, FAM131B, SLC1A3, ATP1B2, GABRA6, PCDHGC3, CORO2B, WSCD1, FAM181B, SCD5, CADM4, ADAM22, PFN2, MAP2, COLGALT2, CBLN3, NRXN2, GRIK3,
NDRG4, GRM4, SOX8, HIP1, TRIB2, PHYHIPL, DCLK2, PRR35, SCRN1, SEZ6L, PSD3, KCND2, CLIP3, FXYD6, CTNND2, GABRD, GPR158, GABBR1, KIF1B, BCHE, CADM2, SLC35F1, BAALC, CBLN1, STXBP1,
BCAN, KCNA2, WASF3, KLHL4, ST8SIA5, CACNG7, PPFIA4, LRIG1, NDRG2, NRCAM, ADGRL3, ZIC1, SV2A, SALL3, SALL1, CADPS2, SH3GL2, GRIA4, ARNT2, NLGN4X, SGCB, FAM168A, ETV5, APC, NOVA1,
CADM3, ITGB8, MDGA1, PNMA2, DTNA, SOX2, KLHDC8A, RPH3A, PJA2, SHC3, MAPK8IP1, OLIG1, ABI2, SEMA6D, KCNJ9, TRIM2, ANK2, SNAP91, GFAP, GDI1, GPRC5B, DIRAS2, ATP6V0E2, MTSS2, KIF1A,
PNMA8A, SCAMP5, ZBTB18, B3GAT1, COL20A1, CPLX2, NCAM1, PTPRD, TMEM151B, CNTN1, PREPL, GNAO1, ATP1A2, LDLRAD3, ILDR2, MTCL2, AQP4, CLVS2, ENO2, TUBB4A, SCG3, NLGN2, ARHGAP21, ABAT, KCNC1,
EEF1A1P40, FAIM2, LRRN1, TIAM1, ZIC4, NLGN1, TSPAN11, NCAN, KCNJ10, SEPTIN7, SOX9, ATP6V1G2, MAGI1, TMOD2, KIF5A, SYT2, UNC13A, SALL2, FUT9, SMOC1, SEPTIN3, YWHAE, RUFY3, LSAMP, PTN,
MARCKS, KCNQ2, NXPH3, SDC3, DLGAP1, WSCD2, MMP16, FEZ1, RTN3, SLC22A17, PHYHIP, SEPTIN8, MYEF2, PLEKHB1, DDR1, MLC1, SRGAP2C, RIMS3, KIF5C, THRA, NMNAT2, SEPTIN2, CPE, AIF1L, APBB1,
ZNF532, AGAP1, SLC12A5, STX1B, FGF1, SLC8A2, STMN3, TMEM59L, MEGF10, TSPAN3, APBA2, ADCYAP1R1, GAS7, LRP4, MAP1A, DNM1, ARHGEF9, HEPN1, ATP1A3, FAM171B, CRB1, CKB, RAP2A, SPRY4, CAMSAP2,
TRIM9, CEND1, MAGED1, KIF21A, SNRPN, DNER, MTCL1, CLASP2, MAGED4B, KIF3C, BRSK1, SRGAP2B, MCF2L, GRIN2C, SOX6, ZCCHC24, NPAS3, STAT6, ELOVL2, RAB6B, ELF4, ZDHHC22, CYBA, NDFIP1, CAMK2B,
EPN2, NRSN2, SPRED1, DCLK1, SNRPGP10, BRSK2, SYN1, CAMKK2, MTURN, GRIA3, PIANP, HCLS1, MPDZ, PHLPP1, MAPT, SEMA5A, NAP1L2, DSEL, IQSEC3, RBFOX3, DNM3, ASTN1, SLAIN1, PRRT2, CLIP2,
RNF112, APBB2, RGMA, RFX4, SYP, FMNL2, CNKSR2, MARCKSL1, JPH4, CALM1, DOCK3, HPCAL4, SYNGR1, PKD1, GALNT13, SPARCL1, ARPC1B, LCP1, IGDCC4, MAPK10, PTPRG, CDH2, GTF2IP4, RNF180, ANXA11,
FZD3, CLSTN1, TPPP, APLP1, SNCB, GABRB3, TAFA5, JAM2, HIPK2, SEPTIN4, NFIX, PRUNE2, NAPB, CD53, B4GAT1, DNAJC6, CA10, CALN1, ATP9A, C1QL1, REEP2, S100B, LAPTM5, ADGRB1, NFASC
